embryonic head segment
Drosophila melanogaster, FlyBase phenotype annotations (phenotypic class, or the anatomical structure affected)

Any head segment of the embryo.

Identifier: FBbt:00000157
Parent terms: is a head segment; is a embryonic segment; part of embryonic head
Child terms with annotated genes: embryonic procephalic segment (23); embryonic gnathal segment (36)

Genes whose perturbation gives this phenotype (4):
- bcd (bicoid): bcd<6> PMID:10741965
- eIF4EHP (eukaryotic translation initiation factor 4E homologous protein): eIF4EHP<CP53> (maternal effect) PMID:15882623
- upd3 (unpaired 3): upd3<UE69> PMID:16277982
- Antp (Antennapedia): Antp<hs.PHTA> (dorsal, heat sensitive) PMID:9584119; Antp<hs.PHTA> (dorsal)

Further genes annotated to more specific terms (50):
amos, apt, arm, ato, bowl, btd, cnc, croc, D, Dfd, dpp, Dr, ems, en, esc, exd, exu, ftz, gcm, gro, gt, hb, hh, hry, lab,
mam, mod, mTor, N, nej, nkd, oc, odd, opa, pan, Pex1, prd, ptc, run, salm, Scr, slp1, sls, stau, tor, trk, tsh, Ubx, vnd, wg
